# TET1 (tet methylcytosine dioxygenase 1)

Organism: Homo sapiens
Source: TransmiR v3, ChIP-seq

Level 1: binding at a predicted promoter (282):
hsa-let-7a-3, hsa-let-7b, hsa-let-7f-2, hsa-let-7i, hsa-mir-101-1, hsa-mir-10392, hsa-mir-10394, hsa-mir-10396a, hsa-mir-10397, hsa-mir-10398, hsa-mir-10399, hsa-mir-10401, hsa-mir-10522, hsa-mir-10523, hsa-mir-106b, hsa-mir-11181, hsa-mir-1179, hsa-mir-1184-1, hsa-mir-1205, hsa-mir-1206, hsa-mir-1207, hsa-mir-12114, hsa-mir-12115, hsa-mir-12119, hsa-mir-12121,
hsa-mir-12122, hsa-mir-12125, hsa-mir-12127, hsa-mir-12128, hsa-mir-12129, hsa-mir-12130, hsa-mir-12132, hsa-mir-12133, hsa-mir-12135, hsa-mir-12136, hsa-mir-1225, hsa-mir-1234, hsa-mir-124-2, hsa-mir-1243, hsa-mir-1252, hsa-mir-126, hsa-mir-1271, hsa-mir-1281, hsa-mir-1284, hsa-mir-1285-2, hsa-mir-1288, hsa-mir-1289-1, hsa-mir-1302-10, hsa-mir-1302-2, hsa-mir-1302-3,
hsa-mir-130a, hsa-mir-1343, hsa-mir-135b, hsa-mir-139, hsa-mir-1468, hsa-mir-146b, hsa-mir-1538, hsa-mir-1843, hsa-mir-190a, hsa-mir-1913, hsa-mir-197, hsa-mir-1976, hsa-mir-203b, hsa-mir-204, hsa-mir-219a-1, hsa-mir-22, hsa-mir-23a, hsa-mir-24-2, hsa-mir-2467, hsa-mir-25, hsa-mir-2681, hsa-mir-27a, hsa-mir-3064, hsa-mir-3085, hsa-mir-3117,
hsa-mir-3126, hsa-mir-3132, hsa-mir-3134, hsa-mir-3150b, hsa-mir-3155a, hsa-mir-3167, hsa-mir-3171, hsa-mir-3178, hsa-mir-3180-1, hsa-mir-3180-2, hsa-mir-3180-3, hsa-mir-3180-4, hsa-mir-3180-5, hsa-mir-3187, hsa-mir-3188, hsa-mir-3190, hsa-mir-3197, hsa-mir-3199-2, hsa-mir-3202-1, hsa-mir-320b-1, hsa-mir-320e, hsa-mir-338, hsa-mir-342, hsa-mir-34a, hsa-mir-3610,
hsa-mir-3619, hsa-mir-3622a, hsa-mir-3648-1, hsa-mir-3648-2, hsa-mir-3649, hsa-mir-3650, hsa-mir-3661, hsa-mir-3663, hsa-mir-3664, hsa-mir-3665, hsa-mir-3666, hsa-mir-3671, hsa-mir-3675, hsa-mir-3678, hsa-mir-383, hsa-mir-3908, hsa-mir-3913-1, hsa-mir-3913-2, hsa-mir-3921, hsa-mir-3940, hsa-mir-3943, hsa-mir-3975, hsa-mir-4304, hsa-mir-4322, hsa-mir-4325,
hsa-mir-4440, hsa-mir-4441, hsa-mir-4442, hsa-mir-4444-1, hsa-mir-4464, hsa-mir-4473, hsa-mir-4474, hsa-mir-4479, hsa-mir-4487, hsa-mir-4492, hsa-mir-4497, hsa-mir-4500, hsa-mir-4501, hsa-mir-4505, hsa-mir-4515, hsa-mir-4530, hsa-mir-455, hsa-mir-4632, hsa-mir-4642, hsa-mir-4656, hsa-mir-4660, hsa-mir-4666a, hsa-mir-4677, hsa-mir-4678, hsa-mir-4681,
hsa-mir-4683, hsa-mir-4692, hsa-mir-4697, hsa-mir-4705, hsa-mir-4709, hsa-mir-4714, hsa-mir-4731, hsa-mir-4734, hsa-mir-4737, hsa-mir-4745, hsa-mir-4746, hsa-mir-4747, hsa-mir-4754, hsa-mir-4760, hsa-mir-4763, hsa-mir-4764, hsa-mir-4783, hsa-mir-4794, hsa-mir-4796, hsa-mir-4800, hsa-mir-4802, hsa-mir-5002, hsa-mir-504, hsa-mir-5047, hsa-mir-505,
hsa-mir-5088, hsa-mir-5188, hsa-mir-548ak, hsa-mir-548au, hsa-mir-548av, hsa-mir-548f-3, hsa-mir-548v, hsa-mir-5580, hsa-mir-5584, hsa-mir-563, hsa-mir-564, hsa-mir-568, hsa-mir-5680, hsa-mir-5684, hsa-mir-5688, hsa-mir-5692c-2, hsa-mir-5693, hsa-mir-5696, hsa-mir-5703, hsa-mir-5704, hsa-mir-582, hsa-mir-598, hsa-mir-604, hsa-mir-606, hsa-mir-6073,
hsa-mir-6080, hsa-mir-6083, hsa-mir-6089-1, hsa-mir-6090, hsa-mir-6129, hsa-mir-613, hsa-mir-6131, hsa-mir-6132, hsa-mir-615, hsa-mir-616, hsa-mir-629, hsa-mir-642b, hsa-mir-643, hsa-mir-6501, hsa-mir-6507, hsa-mir-6511a-2, hsa-mir-6516, hsa-mir-6529, hsa-mir-657, hsa-mir-661, hsa-mir-663a, hsa-mir-6720, hsa-mir-6724-1, hsa-mir-6724-3, hsa-mir-6731,
hsa-mir-6736, hsa-mir-6745, hsa-mir-6754, hsa-mir-6755, hsa-mir-6759, hsa-mir-6760, hsa-mir-6763, hsa-mir-6770-2, hsa-mir-6772, hsa-mir-6780b, hsa-mir-6782, hsa-mir-6794, hsa-mir-6796, hsa-mir-6819, hsa-mir-6834, hsa-mir-6835, hsa-mir-6841, hsa-mir-6842, hsa-mir-6857, hsa-mir-6859-2, hsa-mir-6871, hsa-mir-6872, hsa-mir-6879, hsa-mir-6886, hsa-mir-7-1,
hsa-mir-7-2, hsa-mir-7109, hsa-mir-7112, hsa-mir-7155, hsa-mir-7156, hsa-mir-760, hsa-mir-7703, hsa-mir-7705, hsa-mir-7844, hsa-mir-7845, hsa-mir-7846, hsa-mir-7853, hsa-mir-7974, hsa-mir-8057, hsa-mir-8065, hsa-mir-8075, hsa-mir-8076, hsa-mir-8077, hsa-mir-8082, hsa-mir-873, hsa-mir-876, hsa-mir-9-1, hsa-mir-9-2, hsa-mir-93, hsa-mir-938,
hsa-mir-9718, hsa-mir-98, hsa-mir-9851, hsa-mir-9898, hsa-mir-9899, hsa-mir-9903, hsa-mir-9983

Level 2: binding at a promoter supported by high-throughput data (638):
hsa-mir-566, hsa-mir-1539, hsa-mir-4499, hsa-mir-6771, hsa-mir-548aa-2, hsa-mir-3614, hsa-mir-151a, hsa-mir-4775, hsa-mir-30b, hsa-mir-5682, hsa-mir-4755, hsa-mir-618, hsa-mir-6740, hsa-mir-548n, hsa-mir-8055, hsa-mir-6888, hsa-mir-4641, hsa-mir-6839, hsa-mir-6847, hsa-mir-3654, hsa-mir-26b, hsa-mir-6075, hsa-mir-10b, hsa-mir-4687, hsa-mir-4470,
hsa-mir-1272, hsa-mir-6854, hsa-mir-5687, hsa-mir-887, hsa-let-7a-1, hsa-mir-4684, hsa-mir-4636, hsa-mir-3611, hsa-mir-576, hsa-mir-5572, hsa-mir-4787, hsa-mir-6081, hsa-mir-6862-1, hsa-mir-3682, hsa-mir-6512, hsa-mir-6789, hsa-mir-638, hsa-mir-1301, hsa-mir-6801, hsa-mir-101-2, hsa-let-7g, hsa-mir-3128, hsa-mir-6826, hsa-mir-103a-1, hsa-mir-3680-2,
hsa-mir-6873, hsa-mir-3194, hsa-mir-105-1, hsa-mir-6165, hsa-mir-6505, hsa-mir-491, hsa-mir-5587, hsa-mir-30e, hsa-mir-6865, hsa-mir-877, hsa-mir-4777, hsa-mir-6792, hsa-mir-7107, hsa-mir-7161, hsa-mir-4647, hsa-mir-1303, hsa-mir-3917, hsa-mir-5008, hsa-mir-554, hsa-mir-6811, hsa-mir-6790, hsa-mir-95, hsa-mir-548aq, hsa-mir-489, hsa-mir-590,
hsa-mir-6742, hsa-mir-7856, hsa-mir-3922, hsa-mir-4525, hsa-mir-676, hsa-mir-6848, hsa-mir-4320, hsa-mir-3174, hsa-mir-941-1, hsa-mir-193b, hsa-mir-4315-1, hsa-mir-3656, hsa-mir-6892, hsa-mir-2355, hsa-mir-4722, hsa-mir-4512, hsa-mir-3121, hsa-mir-551b, hsa-mir-548s, hsa-mir-550a-2, hsa-mir-937, hsa-mir-378e, hsa-mir-6783, hsa-mir-1291, hsa-mir-1267,
hsa-mir-34b, hsa-mir-744, hsa-mir-4534, hsa-mir-19b-1, hsa-mir-210, hsa-mir-4326, hsa-mir-761, hsa-mir-4644, hsa-mir-1322, hsa-mir-2278, hsa-mir-3936, hsa-mir-6733, hsa-mir-6728, hsa-mir-3179-1, hsa-mir-6861, hsa-let-7d, hsa-mir-7704, hsa-mir-6750, hsa-mir-4263, hsa-mir-3137, hsa-mir-553, hsa-mir-548j, hsa-mir-4781, hsa-mir-5004, hsa-mir-92a-1,
hsa-mir-7978, hsa-mir-4637, hsa-mir-4422, hsa-mir-4651, hsa-mir-593, hsa-mir-6773, hsa-mir-152, hsa-mir-3138, hsa-mir-6866, hsa-mir-4511, hsa-mir-555, hsa-mir-1469, hsa-mir-149, hsa-mir-551a, hsa-mir-4428, hsa-mir-6727, hsa-mir-4285, hsa-mir-3939, hsa-mir-3960, hsa-mir-548l, hsa-mir-635, hsa-mir-4730, hsa-mir-6806, hsa-mir-5000, hsa-mir-503,
hsa-mir-6890, hsa-mir-4489, hsa-mir-378a, hsa-mir-488, hsa-mir-6815, hsa-mir-3941, hsa-mir-6741, hsa-mir-4779, hsa-mir-5706, hsa-mir-4721, hsa-let-7e, hsa-mir-1183, hsa-mir-4795, hsa-mir-8073, hsa-mir-3973, hsa-mir-933, hsa-mir-4753, hsa-mir-6810, hsa-mir-4680, hsa-mir-1292, hsa-mir-3679, hsa-mir-3136, hsa-mir-6885, hsa-mir-1914, hsa-mir-1248,
hsa-mir-4434, hsa-mir-5009, hsa-mir-6757, hsa-mir-3657, hsa-mir-7851, hsa-mir-548d-1, hsa-mir-548c, hsa-mir-6739, hsa-mir-7706, hsa-mir-450a-1, hsa-mir-4729, hsa-mir-484, hsa-mir-609, hsa-mir-4744, hsa-mir-4646, hsa-mir-7111, hsa-mir-4713, hsa-mir-6820, hsa-mir-3605, hsa-mir-586, hsa-mir-4803, hsa-mir-31, hsa-mir-1294, hsa-mir-1307, hsa-mir-4635,
hsa-mir-4799, hsa-mir-6831, hsa-mir-2909, hsa-mir-3658, hsa-mir-28, hsa-mir-6836, hsa-mir-92b, hsa-mir-24-1, hsa-mir-3179-4, hsa-mir-3162, hsa-mir-1273h, hsa-mir-8066, hsa-mir-550a-1, hsa-mir-5194, hsa-mir-1287, hsa-mir-4308, hsa-mir-648, hsa-mir-3907, hsa-mir-345, hsa-mir-6818, hsa-mir-941-4, hsa-mir-4296, hsa-mir-6729, hsa-mir-1181, hsa-mir-548ac,
hsa-mir-5092, hsa-mir-4485, hsa-mir-4771-2, hsa-mir-3615, hsa-mir-4667, hsa-mir-548k, hsa-mir-4804, hsa-mir-1296, hsa-mir-6730, hsa-mir-8085, hsa-mir-4659a, hsa-mir-3920, hsa-mir-4281, hsa-mir-3652, hsa-mir-6838, hsa-mir-6504, hsa-mir-6761, hsa-mir-378d-2, hsa-mir-940, hsa-mir-3916, hsa-mir-198, hsa-mir-8064, hsa-mir-6743, hsa-mir-33a, hsa-mir-3914-2,
hsa-mir-3653, hsa-mir-4690, hsa-mir-6070, hsa-mir-3173, hsa-mir-4728, hsa-mir-4664, hsa-mir-1268b, hsa-mir-2110, hsa-mir-1204, hsa-mir-6770-3, hsa-mir-6837, hsa-mir-6515, hsa-mir-664a, hsa-mir-585, hsa-mir-3200, hsa-mir-4257, hsa-mir-6726, hsa-mir-15a, hsa-mir-6511b-1, hsa-mir-3198-1, hsa-mir-6816, hsa-mir-4469, hsa-mir-16-1, hsa-mir-3688-2, hsa-mir-577,
hsa-mir-6786, hsa-mir-450b, hsa-mir-6802, hsa-mir-6799, hsa-mir-634, hsa-mir-652, hsa-mir-6775, hsa-mir-548b, hsa-mir-921, hsa-mir-3161, hsa-mir-1182, hsa-mir-499a, hsa-mir-6776, hsa-mir-6822, hsa-mir-641, hsa-mir-124-1, hsa-mir-6829, hsa-mir-2276, hsa-mir-3153, hsa-mir-3135a, hsa-mir-140, hsa-mir-16-2, hsa-mir-3691, hsa-mir-628, hsa-mir-1825,
hsa-mir-620, hsa-mir-3115, hsa-mir-3978, hsa-mir-4449, hsa-mir-6514, hsa-mir-550a-3, hsa-mir-3151, hsa-mir-3140, hsa-mir-6862-2, hsa-mir-658, hsa-mir-4452, hsa-mir-4467, hsa-mir-7110, hsa-mir-6793, hsa-mir-4427, hsa-mir-4798, hsa-mir-6753, hsa-mir-2116, hsa-mir-4720, hsa-mir-941-2, hsa-mir-4671, hsa-mir-5191, hsa-mir-30c-1, hsa-mir-621, hsa-mir-6824,
hsa-mir-3677, hsa-mir-4726, hsa-mir-1305, hsa-mir-1537, hsa-mir-6780a, hsa-mir-6502, hsa-mir-4519, hsa-mir-20a, hsa-mir-1285-1, hsa-mir-1227, hsa-mir-3680-1, hsa-mir-6758, hsa-mir-1250, hsa-mir-1229, hsa-mir-4323, hsa-mir-449a, hsa-mir-103a-2, hsa-mir-26a-2, hsa-mir-7854, hsa-mir-614, hsa-mir-617, hsa-mir-105-2, hsa-mir-99b, hsa-mir-1266, hsa-mir-6853,
hsa-mir-3655, hsa-mir-653, hsa-mir-6852, hsa-mir-1258, hsa-mir-2861, hsa-mir-339, hsa-mir-6779, hsa-mir-1273d, hsa-mir-8086, hsa-mir-1228, hsa-mir-6511b-2, hsa-mir-3158-1, hsa-mir-624, hsa-mir-6506, hsa-mir-2277, hsa-mir-4498, hsa-mir-941-5, hsa-mir-4448, hsa-mir-4733, hsa-mir-218-2, hsa-mir-601, hsa-mir-3150a, hsa-mir-6770-1, hsa-mir-5089, hsa-mir-6803,
hsa-mir-30c-2, hsa-mir-320b-2, hsa-mir-4672, hsa-mir-767, hsa-mir-3176, hsa-mir-6732, hsa-mir-4782, hsa-mir-155, hsa-mir-6874, hsa-mir-5585, hsa-mir-6812, hsa-mir-17, hsa-mir-4700, hsa-mir-922, hsa-mir-3139, hsa-mir-5192, hsa-mir-3163, hsa-mir-4526, hsa-mir-3616, hsa-mir-3620, hsa-mir-5003, hsa-mir-569, hsa-mir-125a, hsa-mir-6830, hsa-mir-558,
hsa-mir-548ax, hsa-mir-1200, hsa-mir-4517, hsa-mir-320a, hsa-mir-6511a-1, hsa-mir-3684, hsa-mir-4685, hsa-mir-4653, hsa-mir-3183, hsa-mir-6749, hsa-mir-4315-2, hsa-mir-378g, hsa-mir-19a, hsa-mir-7108, hsa-mir-4523, hsa-mir-597, hsa-mir-4657, hsa-mir-6880, hsa-mir-1908, hsa-mir-34c, hsa-mir-3170, hsa-mir-542, hsa-mir-4634, hsa-mir-486-1, hsa-mir-6508,
hsa-mir-6869, hsa-mir-623, hsa-mir-5096, hsa-mir-6867, hsa-mir-4639, hsa-mir-1293, hsa-mir-4738, hsa-mir-4306, hsa-mir-6807, hsa-mir-632, hsa-mir-4749, hsa-mir-939, hsa-mir-941-3, hsa-mir-5697, hsa-mir-671, hsa-let-7f-1, hsa-mir-107, hsa-mir-4758, hsa-mir-3133, hsa-mir-6864, hsa-mir-6881, hsa-mir-762, hsa-mir-27b, hsa-mir-3613, hsa-mir-26a-1,
hsa-mir-340, hsa-mir-128-1, hsa-mir-3926-1, hsa-mir-766, hsa-mir-1278, hsa-mir-1255b-2, hsa-mir-1236, hsa-mir-6846, hsa-mir-580, hsa-mir-559, hsa-mir-6124, hsa-mir-548a-3, hsa-mir-203a, hsa-mir-6825, hsa-mir-556, hsa-mir-567, hsa-mir-15b, hsa-mir-548ar, hsa-mir-6859-1, hsa-mir-4655, hsa-mir-3938, hsa-mir-6738, hsa-mir-1255a, hsa-mir-1254-1, hsa-mir-579,
hsa-mir-6751, hsa-mir-4696, hsa-mir-600, hsa-mir-4676, hsa-mir-4743, hsa-mir-4725, hsa-mir-4774, hsa-mir-4706, hsa-mir-4724, hsa-mir-644a, hsa-mir-18a, hsa-mir-4658, hsa-mir-6735, hsa-mir-562, hsa-mir-23b, hsa-mir-4688, hsa-mir-611, hsa-mir-6734, hsa-mir-607, hsa-mir-1231, hsa-mir-6746, hsa-mir-6079, hsa-mir-3116-1, hsa-mir-636, hsa-mir-1226,
hsa-mir-6767, hsa-mir-4654, hsa-mir-5581, hsa-mir-4797, hsa-mir-4274, hsa-mir-148a, hsa-mir-6778, hsa-mir-4640, hsa-mir-5094, hsa-mir-1306, hsa-mir-196a-1, hsa-mir-608, hsa-mir-1276, hsa-mir-548e, hsa-mir-1290, hsa-mir-6893, hsa-mir-6769a, hsa-mir-30a, hsa-mir-6784, hsa-mir-6840, hsa-mir-548h-3, hsa-mir-424, hsa-mir-4723, hsa-mir-6889, hsa-mir-5699,
hsa-mir-4701, hsa-mir-7152, hsa-mir-4317, hsa-mir-6768, hsa-mir-4742, hsa-mir-647, hsa-mir-7150, hsa-mir-4663, hsa-mir-4741, hsa-mir-6509, hsa-mir-4748, hsa-mir-32, hsa-mir-6766, hsa-mir-1302-11, hsa-mir-8063, hsa-mir-3609, hsa-mir-6855, hsa-mir-589, hsa-mir-4633, hsa-mir-3618, hsa-mir-6860, hsa-mir-640, hsa-mir-4668, hsa-mir-6797, hsa-mir-3177,
hsa-mir-6804, hsa-mir-574, hsa-mir-4504, hsa-mir-326, hsa-mir-6844, hsa-mir-6821, hsa-mir-664b, hsa-mir-6125, hsa-mir-591, hsa-mir-4762, hsa-mir-5091, hsa-mir-3912, hsa-mir-548o-2, hsa-mir-659, hsa-mir-3154, hsa-mir-619, hsa-mir-4665, hsa-mir-4699, hsa-mir-4649, hsa-mir-548w, hsa-mir-1253, hsa-mir-6717, hsa-mir-6800, hsa-mir-3127, hsa-mir-4766,
hsa-mir-30d, hsa-mir-8072, hsa-mir-7855, hsa-mir-5691, hsa-mir-3944, hsa-mir-4438, hsa-mir-4735, hsa-mir-6814, hsa-mir-7976, hsa-mir-4707, hsa-mir-1273c, hsa-mir-6084, hsa-mir-3181, hsa-mir-3651, hsa-mir-5690, hsa-mir-4698, hsa-mir-4648, hsa-mir-6876, hsa-mir-450a-2, hsa-mir-7106, hsa-mir-765, hsa-mir-625, hsa-mir-4453, hsa-mir-548t, hsa-mir-6849,
hsa-mir-5006, hsa-mir-365b, hsa-mir-5090, hsa-mir-4520-1, hsa-mir-193a, hsa-mir-449c, hsa-mir-4786, hsa-mir-943, hsa-mir-561, hsa-mir-6832, hsa-mir-3935, hsa-mir-6827, hsa-mir-4292, hsa-mir-5582, hsa-mir-6856, hsa-mir-6769b, hsa-mir-365a, hsa-mir-3621, hsa-mir-3909, hsa-mir-6795, hsa-mir-4480, hsa-mir-1180, hsa-mir-449b, hsa-mir-5001, hsa-mir-6859-3,
hsa-mir-6882, hsa-mir-630, hsa-mir-4785, hsa-mir-199b, hsa-mir-3160-1, hsa-mir-6808, hsa-mir-5190, hsa-mir-1262, hsa-mir-7843, hsa-mir-6843, hsa-mir-6762, hsa-mir-1203, hsa-mir-4695
